Organism: Homo sapiens
Source: miEAA, MNDR precursor

microRNAs (13):
hsa-mir-31 hsa-mir-143 hsa-mir-203a hsa-mir-200a hsa-mir-192 hsa-mir-205 hsa-mir-126 hsa-mir-21 hsa-mir-145 hsa-mir-194-1 hsa-mir-195 hsa-mir-16-2 hsa-mir-215

microRNA set: Adenocarcinoma esophageal
